# SFXN5

Organism: Homo sapiens
Source: Enrichr library BioPlex 2017
Set type: proteins that physically interact with the named protein or belong to its complex
Resource: http://bioplex.hms.harvard.edu/

Genes (22):
ACTB, APLNR, CTSA, ERGIC3, FAS, GLB1, GLMP, HTR2C, LAMP2, LPAR6, MAS1, PON1, SLC15A1, SLC18A1, SLC22A6, SLC2A12, SLC39A9, SLC5A5, SLC6A15, TMEM108, TNF, VSIG1
